# RN486

Organism: Homo sapiens
Source: Probes & Drugs

Targets (7):
- BMX (BMX non-receptor tyrosine kinase): biochemical pActivity 7.21
- BTK (Bruton tyrosine kinase): inhibitor; biochemical pActivity 9.51; cellular pActivity 7.56
- FGR (FGR proto-oncogene, Src family tyrosine kinase): biochemical pActivity 6.75
- KCNH2 (potassium voltage-gated channel subfamily H member 2): biochemical pActivity 5.85
- SLK (STE20 like kinase): inhibitor; biochemical pActivity 7.37
- TEC (tec protein tyrosine kinase): biochemical pActivity 7.72
- YES1 (YES proto-oncogene 1, Src family tyrosine kinase): biochemical pActivity 5.8
